Organism: Homo sapiens
Source: Harmonizome dataset GlyGen Glycosylated Proteins
Set type: glycan
Association: protein-ligand (chemical) associations curated from protein association studies
Measurement: association by literature curation

Genes (45):
ALCAM, ASPN, AZGP1, BGN, CALU, CD59, CELA3B, CELSR1, CELSR2, CLU, CP, CSN1S1, CTSC, DCN, EGFR, EPG5, EPO, FBN1, FGL2, FMOD, FN1, GOLM1, IGHA2, IGHM, ITIH4,
KLK3, LAMP2, LRP2, LRPAP1, LTF, LUM, MUC5B, PIGR, PIP, POSTN, PPP6R3, PRICKLE2, PSAP, PTGDS, SERPINA1, TCF4, TIGD6, TIMP1, UMOD, VWF

Gene list: G70822IO
Link: https://glygen.org/glycan/G70822IO
